GO term: 1-phosphatidylinositol 4-kinase activator activity
Species: Saccharomyces cerevisiae S288C
Database: Gene Ontology annotations
Description: Binds to and increases the activity of 1-phosphatidylinositol 4-kinase.
Identifier: GO:0098744
Parent terms: is a kinase activator activity
Aspect: molecular function
Evidence codes: IDA direct assay; IEA electronic annotation

Genes annotated directly (1):
- FRQ1 (frequenin): enables, IDA (has input PIK1) PMID:10559922; IEA
